Transcription factor: HES5 (hes family bHLH transcription factor 5)
Species: Homo sapiens
Database: ChEA3 tissue library, endocrine glands
Content: genes co-expressed with the factor in samples of this tissue

Co-expressed genes (300):
CLEC9A, GPR31, LSM1P1, TRAV17, KRTAP10-4, RP1-261G23.4, DCANP1, RP11-379K17.2, RP11-262M14.2, GZMB, RPL6P29, MTND5P24, AC005189.6, RFPL4AL1, AKIRIN1P2, XCR1, RP3-348I23.3, TRBV7-5, FUT7, CRYZP2, TRDV3, RP13-93L13.1, AC098824.6, PLA2G2A, TRAV9-2,
C22orf15, RP11-724O16.1, PRKAR1AP1, TRAV12-2, TRAV12-3, TRAV8-2, RP11-423F24.3, ENSAP2, TRAV19, AC005105.2, FLT3, HNRNPA1P5, RP11-181C21.4, KRT18P12, CTC-303L1.1, CLEC4C, RP11-298A10.2, LILRA4, LGALS2, RBP4, RP11-667K14.8, HPR, DHX40P1, RP11-358L22.2, TBATA,
IDO1, TRAV13-1, Z83313.1, DEFA3, H4C1, TRBV7-2, P2RY13, IGKV2D-24, IFIT1B, MTND5P25, RP11-130L8.3, MRPL37P1, CXCR1, ZNF890P, RP11-177N22.2, TAGAP, AF165138.7, TRARG1, RPL23AP50, CLEC12A, MBOAT4, SAMD13, NMRK1, ZBTB12BP, ACKR1,
MEP1A, AC010900.2, S100A12, RP11-104G3.7, AD000671.6, RBBP8P1, WDR74, UCP1, BTNL8, ATG12P2, AC004386.4, HNRNPA1P76, RP11-428P16.2, GPR78, TNFSF8, PLD4, TRAV26-1, TMEM71, TRAV20, HOXD4, TRAT1, GPD1, S100A8, RP11-514O12.4, H2BC6,
H2BC10, CIDEA, CPA3, ADGRE3, LIPE, RP11-637O19.3, H4C9, RP11-467L19.11, RP11-490H24.5, C10orf105, MKRN4P, LHX6, H2BC11, FCMR, RP11-407P15.2, IGHV4-28, WDFY4, NWD2, HLA-DOB, GPR183, PIGHP1, CYTIP, RPL22L1, SGK2, H2BC14,
CNTFR, KIR2DL4, PIK3CG, C6, PMS2P11, ICOS, TMEM107, KCNA5, SLC1A7, ABCB5, IL4I1, IL32, MUC17, LAPTM4BP2, CST7, MPO, GAPT, HMSD, HLA-DRB4, AC012066.1, ITGA4, THRSP, H2AC8, FCRL6, PXMP2,
EIF4A2, CTB-133G6.1, ARRDC2, RPL13A, MPEG1, TLR8, CSF2RB, MNDA, OTULINL, MAGED4, RPL21, NAPSB, PRDX2P3, AC104389.2, ABCC12, ICAM3, BTLA, PLIN1, H2BC8, POGLUT2P1, SPATA46, PLIN4, H4C11, RP11-535M15.2, H2BC7,
FGL2, LSM5, IGFBP1, GRIK3, ADCY9, RP4-613B23.5, EBF2, AC018755.18, CYP2C18, CD163L1, LAIR2, RP11-305B6.1, H4C5, AC079807.3, CFP, PPP1R16B, PCK1, DCHS1, MS4A4A, TRAV4, CSKMT, H4C2, ZNF469, NCF1B, H3C11,
C12orf57, TRAV26-2, H1-3, SCARA5, RP11-548K23.11, GALNT8, RP11-540D14.8, ACSL5, PTGDR, AMN, DPY19L1P2, CD80, ZNF680, PMEL, ATP1A2, PPP1R26P4, FABP4, C19orf48P, SNHG32, RANBP1, HSD17B1P1, SLC38A6, MAPK9, DBP, KLK8,
BLTP3A, HNRNPA1P43, P2RY10, TPM3P6, NOP58, EVI2B, CTD-2224J9.8, CETP, H2BC21, EDAR, H2AC25, H2BC3, CCNL1, RPL13, BMPER, RPL7AP64, KCNH7, AC130709.1, DDX53, LRCH1, HLA-H, PNMA6B, RP11-57B24.1, ANAPC1P1, ADCY5,
ADCY7, LAMP3, HLA-DOA, H2AC12, TLR1, GYG2, IL3RA, TRO, APOL3, RP1-34B20.21, PRKCB, AC003002.6, CCR7, FP325317.1, PCDHA7, CD3D, H4C6, RP11-34P13.15, GNL3, IL2RG, RP11-488L18.4, HSPA7, KCNIP2, CARD11, AQP7,
GALNT15, FAM149A, TRIML2, UBAP2, CCAR1, EXPH5, CD209, H1-5, RP11-723O4.6, RP11-342F17.2, TMC5, SHANK3, ITGB2, ANGPTL8, IL10RA, MYO3A, IGSF10, DDX39B, NDUFC2-KCTD14, DEPP1, SAMSN1, CH25H, ADGRE1, KIF26A, CACNA1E
